Organism: Schizosaccharomyces pombe
Source: Gene Ontology annotations
Aspect: biological process
Evidence codes: IMP mutant phenotype

Genes annotated directly (1):
- mes1 (protein Mes1): involved in, IMP PMID:15791259

Further genes annotated to more specific terms (5):
ark1 bub1 mad2 mph1 spc7

GO term: negative regulation of metaphase/anaphase transition of meiotic cell cycle
Any process that stops, prevents or reduces the frequency, rate or extent of metaphase/anaphase transition of meiotic cell cycle.
Identifier: GO:1902103
Synonyms: down regulation of meiotic metaphase/anaphase transition; down regulation of metaphase/anaphase transition of meiotic cell cycle; down-regulation of meiotic metaphase/anaphase transition; down-regulation of metaphase/anaphase transition of meiotic cell cycle; downregulation of meiotic metaphase/anaphase transition; downregulation of metaphase/anaphase transition of meiotic cell cycle
Parent terms: is a negative regulation of meiotic cell cycle phase transition; is a negative regulation of metaphase/anaphase transition of cell cycle; is a regulation of metaphase/anaphase transition of meiotic cell cycle; is a negative regulation of meiotic chromosome separation
Regulates: negatively regulates metaphase/anaphase transition of meiotic cell cycle
Child terms with annotated genes: meiotic spindle checkpoint signaling (5)
